Organism: Mus musculus
Source: Rat Genome Database disease ontology annotations
Evidence codes: IAGP association of genotype and phenotype; ISO sequence orthology

Genes annotated directly (2):
- Ikbkg (inhibitor of kappaB kinase gamma): IAGP from MouseDO; ISO from CTD; ISO from OMIM; 2 more
- Nsdhl (NAD(P) dependent steroid dehydrogenase-like): IAGP from MouseDO

Disease: Bloch-Sulzberger syndrome
A genodermatosis occurring mostly in females and characterized by skin changes in three phases - vesiculobullous, verrucous papillomatous, and macular melanodermic. Hyperpigmentation is bizarre and irregular. Sixty percent of patients have abnormalities of eyes, teeth, central nervous system, and skin appendages.
Identifier: DOID:12305
Synonyms: Bloch-Siemens-Sulzberger syndrome; Bloch-Siemens syndrome; incontinentia pigmenti; incontinentia pigmenti, familial male-lethal type; Incontinentia pigmenti syndrome; incontinentia pigmenti, type II
Parent terms: is a pigmentation disease; is a Skin Abnormalities; is a Genetic Skin Diseases; is a Multiple Abnormalities
Child terms with annotated genes: hypomelanosis of Ito (1)
